# laminin binding

Organism: Macaca mulatta
Source: Gene Ontology annotations
Aspect: molecular function
Evidence codes: IBA biological aspect of ancestor; IEA electronic annotation

Binding to a laminin, a major glycoprotein constituent of the basement membrane of cells.

Genes annotated directly (3):
- ADGRG6 (adhesion G protein-coupled receptor G6): enables, IBA
- ITGB1 (integrin subunit beta 1): contributes to, IBA
- LGALS3 (galectin 3): enables, IBA; IEA

Genes annotated directly: enables, IEA (13):
- ACHE (acetylcholinesterase)
- ADAM9 (ADAM metallopeptidase domain 9)
- AGRN (agrin)
- BCAM (basal cell adhesion molecule)
- CTSS (cathepsin S)
- DAG1 (dystroglycan 1)
- GPC1 (glypican 1)
- LRRC15 (leucine rich repeat containing 15)
- NID1 (nidogen 1)
- PLEKHA2 (pleckstrin homology domain containing A2)
- RPSA (ribosomal protein SA)
- SSC5D (scavenger receptor cysteine rich family member with 5 domains)
- THBS1 (thrombospondin 1)

Further genes annotated to more specific terms (4):
- LACRT (lacritin)
- PXDN (peroxidasin)
- SHH (sonic hedgehog signaling molecule)
- SLIT2 (slit guidance ligand 2)

Identifier: GO:0043236
Parent terms: is a protein binding; is a extracellular matrix binding
Child terms with annotated genes: laminin-1 binding (5)
